# mitotic DNA replication checkpoint signaling

Organism: Macaca mulatta
Source: Gene Ontology annotations
Aspect: biological process
Evidence codes: IBA biological aspect of ancestor; IEA electronic annotation

A signal transduction process that contributes to a mitotic DNA replication checkpoint.

Genes annotated directly (7):
- CLSPN (claspin): involved in, IBA; IEA
- DONSON (DNA replication fork stabilization factor DONSON): involved in, IEA
- NAE1 (NEDD8 activating enzyme E1 subunit 1): involved in, IEA
- RAD17 (RAD17 checkpoint clamp loader component): involved in, IBA
- TICRR (TOPBP1 interacting checkpoint and replication regulator): involved in, IEA; IBA
- TOPBP1 (DNA topoisomerase II binding protein 1): involved in, IBA
- ZNF830 (zinc finger protein 830): involved in, IBA; IEA

Identifier: GO:0033314
Synonyms: mitotic cell cycle DNA replication checkpoint; mitotic DNA replication checkpoint; S-M checkpoint; S-M DNA replication checkpoint; signal transduction involved in S-M checkpoint
Parent terms: is a DNA replication checkpoint signaling; is a mitotic DNA integrity checkpoint signaling; is a mitotic G2/M transition checkpoint
